Organism: Homo sapiens
Source: ChEA3 tissue library, liver
Content: genes co-expressed with the factor in samples of this tissue

Co-expressed genes (300):
CH17-60O17.11, IGHVII-44-2D, GAGE12E, GAGE12H, SSX4, SSX4B, FTLP2, RPL18P13, CSAG4, GAGE1, GAGE10, GAGE12J, PMPCAP1, GAGE13, NUBPL, AC073333.1, LRRTM4, CLEC2L, RP11-1134I14.2, FTLP3, AGBL4, GAGE2A, DSCR8, MAGEA6, MAGEA12,
AC017081.1, AC017081.3, MAGEA3, THAP5, GTSF1, RP11-173E2.1, SMUG1, RHEBP2, FTLP5, CBY2, RHOXF2, COX7B2, AC006014.7, PIGM, GAGE2E, MS4A13, TTLL9, CSAG1, RHOXF2B, RP11-296P7.4, TMEM116, AF111168.1, SSX6P, NPM1P38, IL1RAPL2,
DUX4L33, RPL5P28, PPDPFL, RBMY2FP, UGT2B28, PPP1R2P10, SPINK9, RP11-332O19.2, TCEAL2, MAGEA2B, RP11-386I23.1, IL15, C12orf43, MAGEA1, FRG2EP, PEBP1P2, RP11-51L5.3, RBMY1B, CST2, UGT2B24P, TBPL2, ACTG1P23, GGH, RP11-231P20.2, CST1,
CTD-3051L14.13, GAGE12C, GAGE12D, SSX1, SDCBPP2, TCEA1P2, AF196972.4, CYP20A1, CRISP2, RBMY1A1, CDH8, PRYP1, TVP23CP1, RP11-317F20.2, RP11-95P9.1, ZNF511-PRAP1, NBPF17P, RPLP0P2, AC009517.2, POLD2P1, MTCO1P25, SRPK2P1, PAAF1, PRPS1L1, MS4A4E,
TMEM14B, UBE2D3P2, YAE1, P2RX3, GLULP3, TSSC2, UGT2B25P, RBMY1A3P, AC007163.1, SSX3, OR2A3P, CRYBA1, RBMY1F, HEPN1, MTATP6P11, FBXO36, OR7D2, IGKV1OR9-2, RBMY1E, RP4-701O16.5, NEK5, MPLKIP, FRG1FP, PGK2, SCN11A,
ZNF620, KB-1205A7.1, TMEM14A, CRYZL1, TPH2, RP11-829H16.5, RP11-153I24.5, AC013404.1, CTD-2560C21.1, ENO1P1, DUXAP9, DPY19L1P2, SUB1P3, AC010287.1, RP11-136I14.3, XAGE1B, AL023875.1, ZCWPW2, RP11-410C4.1, GABRG1, SLC60A2, RNASE10, RPSAP60, RP11-157L3.3, AC004022.7,
SUGCT, SMIM30, SLC22A20P, BP-2171C21.4, HSBP1P1, STK3, ZNF80, SHISAL2B, AC096921.2, PSTK, PXYLP1, MRPL40, PCDHA9, NUDCD2, EMC4, IMMP2L, FTLP6, WI2-1896O14.1, AL136097.1, REG3A, TADA1, RP11-400G3.3, RP11-351O1.3, RPL4P6, KRT10,
GTF2H5, ZNRD2, ZNF511, SSX9P, TMEM11, CTB-47B11.1, RIMS2, RBBP5, RP11-80H18.3, C17orf75, XPA, RFPL4B, L2HGDH, MIA2, RP3-425P12.4, POLE4, RPS2P28, MAGEA10, RP11-307A17.2, CDRT15P10, CUL4AP1, RP13-128O4.3, LHCGR, C1orf50, FOXP2,
IMMP1LP1, RP11-10O17.1, MTRNR2L2, LSM5, AK9, CRISP1, NHP2P2, CTBS, PSAT1P1, LRMDA, PIPSL, RP11-750I4.2, RPL5P12, TMPRSS12, AKR1C3, XAGE1A, CALM2P1, RP11-618I10.2, RBMY2BP, MAGEA11, RP11-162G10.1, GTF2B, AC243945.1, EIF2S2P4, RP11-9J18.1,
GNG5B, SSBP2, NDUFB6, PRXL2C, CRIPTO3, SLC14A2, SYT2, RP11-478C6.4, RP11-314A20.1, KIN, PAGE2, CCDC126, SLC24A4, STEEP1, CTNNA3, ISCA2, CTD-2021K4.1, RP11-745O10.4, PHB1P8, ANAPC11, UBE2DNL, MTND5P14, CTD-2521M24.4, LRRC9, TMEM78,
RBMY2CP, RBMY2DP, RP11-64K7.1, COA6, DPY30, PLEKHA3, SDHAF3, TIMM29, CTD-2540L5.9, GAPDHP62, SYDE2, CDRT15P14, SNRPEP2, SPDYE21, AL358113.1, RP11-484D2.3, TULP3P1, PET117, DGKB, RP11-176H8.1, HSPE1P19, SLC25A5P5, LGI1, BLOC1S5, FMR1NB,
MAGEC2, NDUFS5P1, RP11-96O20.4, SUMO2P8, PIGH, AC010886.2, MTCO1P21, RP4-781L3.1, ZNF595, ACOT13, MALSU1, LIN52, RP11-33A14.3, INIP, DPY19L2P2, TBCCD1, HNRNPA1P19, RP1-28C20.1, TMEM60, ACVR2B, PCSK5, VN1R28P, AADACL2, C2orf69P1, ALG8

Transcription factor: POU6F2 (POU class 6 homeobox 2)
